Organism: Homo sapiens
Source: Harmonizome dataset Pathway Commons Protein-Protein Interactions
Set type: interacting protein
Association: protein-protein associations from low-throughput or high-throughput protein-protein interaction data
Measurement: association by data aggregation

Genes (8):
XRCC4, PRKDC, LIG4, UBC, XRCC5, NAA20, H2AX, ATM

Gene set: NHEJ1
nonhomologous end-joining factor 1. Double-strand breaks in DNA result from genotoxic stresses and are among the most damaging of DNA lesions. This gene encodes a DNA repair factor essential for the nonhomologous end-joining pathway, which preferentially mediates repair of double-stranded breaks. Mutations in this gene cause different kinds of severe combined immunodeficiency disorders. [provided by RefSeq, Jul 2008] (NCBI Entrez Gene Database, 79840)
Link: http://www.ncbi.nlm.nih.gov/gene/79840
